Organism: Schizosaccharomyces pombe
Source: PomBase single-locus phenotype annotations

Genes whose perturbation gives this phenotype (7):
- cdc18 (MCM loader): cdc18-K46 (unknown, Not assayed or wild type, reporter gene assay) PMID:32355220
- msh2 (DNA mismatch repair protein): msh2delta (deletion, reporter gene assay) PMID:32355220
- pcn1 (DNA polymerase delta processivity factor): pcn1-K107R (amino_acid_mutation, Not assayed or wild type, reporter gene assay) PMID:34292936
- pol1 (DNA-directed DNA polymerase alpha catalytic subunit POL1): pol1-R961K (amino_acid_mutation, Not assayed or wild type, reporter gene assay) PMID:32355220
- rad52 (DNA recombination mediator Rad52 (previously Rad22)): rad52-R45K (amino_acid_mutation, Not assayed or wild type, reporter gene assay) PMID:34292936; rad52-R45K (amino_acid_mutation, Not assayed or wild type, reporter gene assay) PMID:32355220
- rti1 (DNA repair and recombination protein): rti1delta (deletion, reporter gene assay) PMID:32355220
- swi6 (heterochromatin (HP1) family chromodomain protein Swi6): swi6delta (deletion, reporter gene assay) PMID:32355220

Phenotype: normal gene conversion
A DNA recombination phenotype observed in the vegetative growth phase of the life cycle in which gene conversion is normal (i.e. indistinguishably from wild type).
Identifier: FYPO:0007425
Synonyms: normal gene conversion during vegetative growth
Parent terms: is a normal cellular process during vegetative growth
